Curated Gene Ontology annotations of one organism
Evidence codes: ISS sequence or structural similarity

RNA-templated viral transcription (biological process, GO:0039696)
- L (RNA-directed RNA polymerase L): involved in, ISS
- N (Nucleoprotein): involved in, ISS

negative stranded viral RNA replication (biological process, GO:0039689)
- L: involved in, ISS
- N: involved in, ISS

Organism: Mammarenavirus allpahuayoense
